Organism: Homo sapiens
Source: Harmonizome dataset GO Biological Process Annotations
Set type: biological process
Association: gene-biological process associations from curated gene annotations
Measurement: association by literature curation

Genes (7):
- ITGB1BP1 (integrin subunit beta 1 binding protein 1)
- RCC2 (regulator of chromosome condensation 2)
- AP1AR (adaptor related protein complex 1 associated regulatory protein)
- MELTF (melanotransferrin)
- DMTN (dematin actin binding protein)
- TACSTD2 (tumor associated calcium signal transducer 2)
- KANK1 (KN motif and ankyrin repeat domains 1)

Gene set: negative regulation of substrate adhesion-dependent cell spreading
Any process that stops, prevents or reduces the frequency, rate or extent of substrate adhesion-dependent cell spreading. (Gene Ontology, GO_1900025)
Link: http://amigo.geneontology.org/amigo/term/GO:1900025
